# FOXP2 (forkhead box P2) (part 1 of 2)

Organism: Homo sapiens
Source: TFLink, small- and large-scale evidence

Targets (8267):
AAAS AAMDC AAMP AANAT AAR2 AARS2 AARSD1 AATF ABCA13 ABCA3 ABCA5 ABCA7 ABCA9 ABCB10 ABCB6 ABCB9 ABCC12 ABCC4 ABCD1 ABCD3 ABCF1 ABCF2 ABCF3 ABCG4 ABHD1
ABHD10 ABHD11 ABHD12 ABHD13 ABHD14A-ACY1 ABHD14B ABHD15 ABHD16A ABHD17A ABHD18 ABHD3 ABHD4 ABI1 ABI2 ABITRAM ABL1 ABLIM2 ABLIM3 ABR ABRAXAS2 ABT1 ABTB1 ABTB2 ACAA2 ACACA
ACAD10 ACAD8 ACAD9 ACADS ACADSB ACAP2 ACAP3 ACAT1 ACBD3 ACBD5 ACBD6 ACBD7 ACD ACER2 ACER3 ACKR2 ACLY ACO1 ACO2 ACOT13 ACOT7 ACOT8 ACOX1 ACOX3 ACP2
ACP5 ACSF3 ACSL1 ACSL3 ACSL4 ACSS2 ACTB ACTL6B ACTN2 ACTN3 ACTN4 ACTR10 ACTR1A ACTR1B ACTR2 ACTR3 ACTR3B ACTR5 ACTR8 ACVR1 ACVR1B ACVR2A ACVR2B ACVRL1 ACY1
ACYP1 ACYP2 ADAM10 ADAM15 ADAM17 ADAM19 ADAM22 ADAM23 ADAM28 ADAM8 ADAM9 ADAMTS1 ADAMTS10 ADAMTS16 ADAMTS19 ADAMTS5 ADAMTS6 ADAMTS7 ADAMTS9 ADAMTSL4 ADAMTSL5 ADAP1 ADAP2 ADAR ADARB2
ADAT2 ADAT3 ADCK1 ADCY3 ADCY7 ADCY9 ADD1 ADGB ADGRA2 ADGRA3 ADGRB1 ADGRB3 ADGRE3 ADGRG1 ADGRG3 ADGRG6 ADGRL1 ADGRL3 ADH5 ADHFE1 ADIPOR1 ADISSP ADM ADM2 ADM5
ADNP ADO ADORA2A ADORA2B ADPRM ADPRS ADRA1A ADRA1D ADRA2A ADRA2B ADRA2C ADRM1 ADSL ADSS1 ADSS2 AEBP1 AEN AFAP1 AFDN AFF1 AFF4 AFG1L AFG2A AFG3L2 AFMID
AFTPH AGA AGAP1 AGAP3 AGFG1 AGL AGO1 AGO2 AGO4 AGPAT3 AGPAT5 AGPS AGRN AGTPBP1 AHCTF1 AHCY AHCYL1 AHCYL2 AHI1 AHNAK AHNAK2 AHR AHSA2P AIDA AIF1L
AIFM1 AIMP2 AIP AIPL1 AIRIM AJUBA AK1 AK3 AK5 AK7 AKAP1 AKAP7 AKAP8 AKAP8L AKAP9 AKIP1 AKIRIN1 AKIRIN2 AKR1B1 AKR7A2 AKT1 AKT1S1 AKT2 ALAD ALAS1
ALCAM ALDH16A1 ALDH18A1 ALDH1A2 ALDH1L2 ALDH5A1 ALDOA ALG1 ALG10B ALG11 ALG12 ALG14 ALG2 ALG5 ALG6 ALG8 ALK ALKAL2 ALKBH2 ALKBH3 ALKBH4 ALKBH5 ALKBH6 ALLC ALMS1
ALPL ALX1 ALYREF AMACR AMBRA1 AMD1 AMDHD2 AMER1 AMFR AMIGO1 AMIGO2 AMOT AMPD2 AMPD3 ANAPC15 ANAPC16 ANAPC2 ANAPC4 ANAPC5 ANG ANGEL1 ANGEL2 ANGPTL4 ANGPTL6 ANK1
ANKAR ANKDD1A ANKFY1 ANKH ANKHD1 ANKHD1-EIF4EBP3 ANKIB1 ANKLE2 ANKMY2 ANKRA2 ANKRD10 ANKRD11 ANKRD12 ANKRD13B ANKRD13C ANKRD13C-DT ANKRD13D ANKRD16 ANKRD17 ANKRD23 ANKRD24 ANKRD28 ANKRD29 ANKRD30A ANKRD31
ANKRD33 ANKRD33B ANKRD37 ANKRD39 ANKRD40 ANKRD44 ANKRD46 ANKRD50 ANKRD52 ANKRD54 ANKRD55 ANKRD6 ANKRD60 ANKRD7 ANKRD9 ANKS1A ANKS1B ANKS3 ANKS6 ANKZF1 ANLN ANO4 ANO6 ANO8 ANP32A
ANP32B ANTKMT ANTXR2 ANTXRL ANXA11 ANXA2R ANXA4 ANXA5 ANXA7 AOPEP AP1AR AP1G1 AP1G2 AP1S1 AP1S2 AP1S3 AP2A1 AP2A2 AP2M1 AP3B1 AP3B2 AP3D1 AP3M1 AP3M2 AP4B1
AP4E1 AP4M1 AP5B1 AP5M1 AP5S1 AP5Z1 APAF1 APBA1 APBA3 APBB1 APBB3 APC2 APCDD1 APEH APEX1 APEX2 API5 APIP APLF APLP2 APOBEC3B APOC2 APOL2 APOL6 APOLD1
APOM APOO APOOL APP APPBP2 APPL1 APPL2 APRT APTX AQP6 AQR ARAF ARAP1 ARAP3 ARB2A ARCN1 ARF1 ARF3 ARF4 ARF5 ARF6 ARFGAP1 ARFGAP2 ARFGEF1 ARFGEF2
ARFGEF3 ARFIP1 ARFIP2 ARFRP1 ARG2 ARGLU1 ARHGAP1 ARHGAP10 ARHGAP12 ARHGAP21 ARHGAP22 ARHGAP24 ARHGAP26 ARHGAP28 ARHGAP29 ARHGAP4 ARHGAP42 ARHGAP44 ARHGAP45 ARHGDIA ARHGDIB ARHGEF1 ARHGEF10 ARHGEF10L ARHGEF11
ARHGEF12 ARHGEF15 ARHGEF16 ARHGEF17 ARHGEF18 ARHGEF37 ARHGEF4 ARHGEF40 ARHGEF6 ARID1A ARID1B ARID2 ARID3A ARID3B ARID4A ARID4B ARID5A ARID5B ARIH1 ARIH2 ARK2N ARL1 ARL13B ARL14EP ARL15
ARL16 ARL2 ARL2-SNX15 ARL2BP ARL3 ARL4A ARL4C ARL4D ARL5A ARL5B ARL6 ARL6IP1 ARL6IP5 ARL6IP6 ARL8A ARL8B ARMC10 ARMC2 ARMC5 ARMC6 ARMC7 ARMC9 ARMCX1 ARMCX6 ARMH1
ARMH3 ARMH4 ARPC1A ARPC2 ARPC3 ARPC4 ARPC4-TTLL3 ARPC5 ARPC5L ARRB1 ARRB2 ARRDC1 ARRDC2 ARRDC3 ARRDC4 ARSA ARSJ ART4 ART5 ARV1 ARVCF ASAH2B ASAP1 ASAP2 ASAP3
ASB1 ASB13 ASB16 ASB3 ASB6 ASB7 ASB8 ASCC3 ASDURF ASF1B ASH1L ASIC1 ASL ASNSD1 ASPH ASPHD1 ASPHD2 ASPNAT ASPSCR1 ASS1 ASXL1 ASXL2 ASXL3 ATAD2 ATAD2B
ATAD3A ATAD3B ATAD5 ATAT1 ATF1 ATF2 ATF3 ATF6 ATF7 ATF7-NPFF ATG10 ATG101 ATG12 ATG13 ATG14 ATG16L1 ATG2A ATG3 ATG5 ATG7 ATG9A ATIC ATL1 ATL2 ATL3
ATMIN ATP10D ATP11A ATP11B ATP13A1 ATP13A2 ATP13A3 ATP13A4 ATP1B3 ATP23 ATP2A2 ATP2B1 ATP2C1 ATP5F1B ATP5F1C ATP5F1D ATP5F1E ATP5IF1 ATP5MC1 ATP5ME ATP5MF-PTCD1 ATP5MK ATP5PD ATP5PF ATP6AP1
ATP6AP1L ATP6AP2 ATP6V0A2 ATP6V0C ATP6V0D1 ATP6V0E1 ATP6V0E2 ATP6V1A ATP6V1B2 ATP6V1C1 ATP6V1C2 ATP6V1E2 ATP6V1G2-DDX39B ATP7A ATP7B ATP8B3 ATP9B ATPAF2 ATR ATRAID ATRIP ATRN ATRNL1 ATXN1 ATXN10
ATXN1L ATXN2 ATXN2L ATXN3 ATXN7 ATXN7L1 ATXN7L3 ATXN7L3B AUH AUNIP AUP1 AURKA AUTS2 AVEN AVL9 AVP AVPI1 AVPR2 AXIN1 AXL AZI2 B2M B3GALNT2 B3GALT4 B3GALT6
B3GAT3 B3GLCT B3GNT2 B3GNT4 B4GALNT4 B4GALT1 B4GALT5 B4GALT7 B9D1 BAALC BACE1 BACH2 BAD BAG1 BAG2 BAG3 BAG4 BAG5 BAG6 BAHCC1 BAHD1 BAIAP2 BAIAP2L1 BAIAP2L2 BAIAP3
BAK1 BAMBI BAP1 BARD1 BARHL1 BATF3 BAX BAZ1B BAZ2A BBC3 BBIP1 BBLN BBOF1 BBS1 BBS12 BBS7 BBS9 BCAM BCAP31 BCAR1 BCAR3 BCAS2 BCAS3 BCAS4 BCAT2
BCCIP BCDIN3D BCKDHA BCKDHB BCKDK BCL10 BCL11B BCL2 BCL2L1 BCL2L11 BCL2L12 BCL2L2 BCL3 BCL6 BCL6B BCL7A BCL9 BCL9L BCLAF1 BCR BDNF BDP1 BEAN1 BECN1 BEND3
BEND6 BEST1 BEST2 BET1 BET1L BEX4 BFAR BFSP1 BHLHE40 BHLHE41 BICD1 BICD2 BICDL1 BICRA BICRAL BIK BIN3 BIRC2 BIRC5 BIRC6 BIRC7 BIVM BIVM-ERCC5 BKGD BLCAP
BLMH BLOC1S1 BLOC1S2 BLOC1S3 BLOC1S4 BLOC1S5 BLOC1S5-TXNDC5 BLTP1 BLTP3A BLTP3B BLVRA BLVRB BLZF1 BMF BMI1 BMP1 BMP2K BMP8A BMP8B BMPR1A BMPR1B BMPR2 BMS1 BNC2 BNIP1
BNIP2 BNIP3 BNIP3L BOD1 BOD1L1 BOLA1 BOLA3 BOP1 BORA BORCS5 BORCS8 BPGM BPHL BPIFC BPNT2 BPTF BRAF BRAP BRAT1 BRCA1 BRCA2 BRCC3 BRD1 BRD10 BRD2
BRD3 BRD3OS BRD4 BRD7 BRD9 BRF1 BRF2 BRI3 BRI3BP BRICD5 BRINP1 BRINP2 BRK1 BRMS1 BRMS1L BROX BRPF1 BRPF3 BRSK1 BRSK2 BRWD3 BSG BSN BTAF1 BTBD1
BTBD10 BTBD19 BTBD6 BTBD8 BTF3L4 BTG1 BTG4 BTK BUB1 BUB1B BUD13 BUD31 BZW1 BZW2 C10orf143 C11orf24 C11orf68 C11orf71 C11orf91 C11orf96 C11orf97 C11orf98 C12orf57 C14orf93 C15orf40
C15orf61 C16orf46 C16orf86 C16orf95 C17orf113 C18orf21 C18orf32 C18orf54 C19orf25 C19orf38 C19orf44 C19orf47 C19orf48P C19orf73 C1GALT1 C1GALT1C1 C1GALT1C1L C1orf122 C1orf159 C1orf174 C1orf21 C1orf232 C1orf50 C1orf52 C1orf53
C1orf56 C1orf74 C1QC C1QL1 C1QL4 C1QTNF6 C1QTNF8 C2 C21orf58 C21orf91 C22orf46P C2CD2 C2CD2L C2CD3 C2CD4B C2CD4C C2CD5 C2orf15 C2orf42 C2orf68 C2orf69 C2orf76 C2orf81 C2orf92 C3orf62
C3orf80 C4orf36 C4orf46 C4orf51 C5AR2 C5orf34 C6orf120 C6orf47 C6orf52 C6orf62 C7orf57 C8G C8orf44 C8orf48 C8orf58 C8orf76 C8orf82 C9 C9orf85 CA11 CA13 CA2 CAAP1 CAB39 CAB39L
CABIN1 CABLES2 CABP4 CABP5 CACFD1 CACNA1S CACNA2D2 CACNB1 CACNB2 CACTIN CACUL1 CAD CAGE1 CALB2 CALCB CALCOCO2 CALHM2 CALM1 CALM2 CALM3 CALML4 CALR CALR3 CALU CALY
CAMK1 CAMK2D CAMK2G CAMKK1 CAMKMT CAMLG CAMSAP1 CAMSAP2 CAMSAP3 CAMTA1 CAMTA2 CANX CAPG CAPN10 CAPN12 CAPN14 CAPN15 CAPN5 CAPN7 CAPNS1 CAPRIN1 CAPRIN2 CAPS2 CAPZA1 CAPZB
CARD10 CARD19 CARD8 CARHSP1 CARM1 CARMIL1 CARMIL2 CARNMT1 CARS1 CARS2 CASC3 CASD1 CASK CASKIN2 CASP2 CASP3 CASP7 CASP8 CASP9 CAST CASTOR1 CASTOR3P CASZ1 CAT CATSPERD
CATSPERG CAVIN3 CBARP CBFA2T2 CBFA2T3 CBFB CBLL1 CBLN1 CBLN3 CBR1 CBR4 CBX1 CBX2 CBX3 CBX4 CBX6 CBX7 CBX8 CC2D1A CC2D1B CCAR2 CCDC102B CCDC106 CCDC107 CCDC110
CCDC117 CCDC12 CCDC121 CCDC124 CCDC125 CCDC126 CCDC127 CCDC13 CCDC134 CCDC138 CCDC14 CCDC148 CCDC15 CCDC150 CCDC157 CCDC159 CCDC171 CCDC174 CCDC186 CCDC191 CCDC192 CCDC194 CCDC25 CCDC28A CCDC28A-AS1
CCDC3 CCDC33 CCDC38 CCDC40 CCDC42 CCDC43 CCDC50 CCDC57 CCDC59 CCDC6 CCDC61 CCDC66 CCDC7 CCDC71 CCDC71L CCDC77 CCDC78 CCDC8 CCDC82 CCDC83 CCDC85A CCDC85B CCDC85C CCDC86 CCDC87
CCDC88A CCDC9 CCDC90B CCDC91 CCDC92 CCDC97 CCDC9B CCKBR CCL2 CCM2 CCN1 CCN2 CCNA2 CCNB1 CCNB2 CCND1 CCND2 CCND3 CCNDBP1 CCNE1 CCNE2 CCNF CCNH CCNI CCNJ
CCNK CCNL1 CCNL2 CCNO CCNT1 CCNT2 CCP110 CCPG1 CCR10 CCS CCSER1 CCSER2 CCT2 CCT4 CCT5 CCT6A CCT6B CCT7 CCT8 CCZ1 CCZ1B CD151 CD164 CD248 CD274
CD276 CD2AP CD300LG CD320 CD46 CD47 CD55 CD58 CD59 CD63 CD68 CD72 CD81 CD8A CD99L2 CDADC1 CDAN1 CDC123 CDC16 CDC23 CDC25B CDC25C CDC26 CDC27 CDC34
CDC37 CDC37L1 CDC40 CDC42 CDC42BPA CDC42BPB CDC42BPG CDC42EP2 CDC42EP4 CDC42EP5 CDC42SE1 CDC45 CDC50A CDC6 CDC73 CDCA2 CDCA3 CDCA4 CDCA5 CDCA7 CDCA8 CDH10 CDH15 CDH2 CDH22
CDH24 CDH4 CDH7 CDHR2 CDHR3 CDIN1 CDIP1 CDIPT CDK10 CDK11B CDK13 CDK17 CDK19 CDK2AP1 CDK2AP2 CDK4 CDK5 CDK5R1 CDK5R2 CDK5RAP1 CDK7 CDK8 CDK9 CDKL1 CDKL3
CDKN1C CDKN2A CDKN2AIP CDKN2B CDKN2C CDKN2D CDR2L CDS1 CDS2 CDV3 CDYL2 CEBPA CEBPB CEBPE CEBPG CEBPZOS CELF1 CELF5 CELF6 CELSR2 CELSR3 CEMIP CEMP1 CENATAC CEND1
CENPA CENPB CENPBD1P CENPC CENPE CENPF CENPI CENPO CENPQ CENPS CENPU CENPV CENPW CEP112 CEP120 CEP126 CEP131 CEP135 CEP164 CEP170 CEP170B CEP19 CEP192 CEP250 CEP290
CEP295 CEP350 CEP43 CEP55 CEP57 CEP57L1 CEP63 CEP68 CEP72 CEP76 CEP78 CEP83 CEP85L CEP95 CEPT1 CERCAM CERK CERS1 CERS2 CERS4 CES2 CETN2 CETN3 CFAP157 CFAP184
CFAP20 CFAP206 CFAP210 CFAP221 CFAP298 CFAP298-TCP10L CFAP300 CFAP410 CFAP418 CFAP43 CFAP52 CFAP53 CFAP54 CFAP58 CFAP61 CFAP90 CFAP96 CFAP97 CFAP97D1 CFAP99 CFDP1 CFL2 CGGBP1 CGREF1 CGRRF1
CH25H CHAC1 CHAF1A CHAF1B CHAMP1 CHAT CHCHD1 CHCHD10 CHCHD3 CHCHD4 CHCHD6 CHCHD7 CHCT1 CHD1 CHD1L CHD7 CHD9 CHERP CHIC2 CHKA CHKB-CPT1B CHLSN CHML CHMP1A CHMP1B
CHMP2A CHMP2B CHMP4B CHMP5 CHN1 CHP1 CHPF CHPF2 CHRAC1 CHRM4 CHRNA2 CHRNA9 CHRNB2 CHST10 CHST12 CHST13 CHST14 CHST2 CHSY1 CHSY3 CHTF8 CHTOP CHUK CHURC1-FNTB CIAO1
CIAO2A CIAO2B CIAPIN1 CIB1 CIB2 CIC CILK1 CILP2 CIMAP1C CIMAP1D CIMIP5 CINP CIPC CIRBP CIRSR CISD1 CISD2 CISD3 CISH CIT CITED1 CITED2 CKAP2 CKAP2L CKAP4
CKAP5 CKS1B CKS2 CLASP2 CLASRP CLBA1 CLCC1 CLCN2 CLCN3 CLCN6 CLCN7 CLDN1 CLDN16 CLDN23 CLDN6 CLDND1 CLEC16A CLGN CLHC1 CLIC1 CLIC4 CLINT1 CLIP1 CLIP2 CLK1
CLK3 CLMB CLN8 CLNS1A CLP1 CLPP CLPTM1L CLPX CLSPN CLSTN1 CLTA CLTB CLTC CLTCL1 CLUH CLYBL CMAS CMC1 CMC4 CMIP CMSS1 CMTM2 CMTM3 CMTM4 CMTM7
CMTR1 CNBD2 CNBP CNDP2 CNGA4 CNIH1 CNIH3 CNIH4 CNKSR3 CNN2 CNNM2 CNNM3 CNNM4 CNOT10 CNOT11 CNOT12 CNOT2 CNOT3 CNOT4 CNOT6 CNOT6L CNOT7 CNOT8 CNOT9 CNP
CNPPD1 CNPY4 CNST CNTD1 CNTFR CNTNAP2 CNTNAP5 CNTRL CNTROB COA3 COA5 COA7 COA8 COCH COG1 COG2 COG4 COG8 COIL COL16A1 COL18A1 COL1A2 COL20A1 COL24A1 COL27A1
COL5A1 COL6A1 COL6A2 COLGALT1 COMMD1 COMMD10 COMMD2 COMMD3-BMI1 COMMD6 COMMD8 COMMD9 COMTD1 COPA COPG1 COPG2 COPS2 COPS3 COPS6 COPS7A COQ10A COQ10B COQ5 COQ8A COQ9 CORO1C
CORO2A CORO2B CORO7 COTL1 COX10 COX15 COX18 COX19 COX20 COX5A COX5B COX7A2L COX8A COXFA4 COXFA4L3 CP CPAP CPD CPE CPEB2 CPEB3 CPEB4 CPED1 CPLANE1 CPLANE2
CPLX1 CPNE1 CPNE2 CPNE5 CPNE8 CPOX CPSF1 CPSF2 CPSF3 CPSF4 CPSF6 CPSF7 CPTP CRABP2 CRACD CRACR2B CRAMP1 CRAT CRBN CRCP CREB1 CREB3 CREB3L4 CREB5 CREBBP
CREBL2 CREBRF CREG1 CRELD1 CRELD2 CREM CRH CRIM1 CRIP1 CRIP3 CRIPAK CRIPT CRISPLD1 CRISPLD2 CRKL CRLF3 CRLS1 CRMP1 CRPPA CRTAP CRTC1 CRTC2 CRTC3 CRY1 CRYBG3
CSAD CSDE1 CSF1 CSF3 CSGALNACT2 CSK CSKMT CSMD3 CSNK1A1 CSNK1D CSNK1G1 CSNK1G2 CSNK2A1 CSNK2A2 CSNK2B CSPG4 CSRNP2 CSRP2 CSTB CSTF1 CSTF2 CSTPP1 CTBP1 CTBP2 CTBS
CTC1 CTCF CTDNEP1 CTDP1 CTDSP1 CTDSP2 CTDSPL2 CTH CTNNA1 CTNNA3 CTNNAL1 CTNNB1 CTNNBIP1 CTNNBL1 CTPS1 CTSC CTSL CTTN CTU1 CTU2 CTXN1 CUEDC1 CUEDC2 CUL2 CUL3
CUL4A CUL7 CUL9 CUTA CUTC CUX1 CWC15 CWC27 CWF19L2 CXCL12 CXCL2 CXorf38 CXorf58 CXXC4 CXXC5 CYB561 CYB561D1 CYB561D2 CYB5A CYB5D1 CYB5D2 CYB5R3 CYB5R4 CYBA CYBC1
CYC1 CYCS CYGB CYLD CYP11A1 CYP1A1 CYP20A1 CYP26A1 CYP26B1 CYP2E1 CYP2R1 CYP2S1 CYP46A1 CYP4V2 CYREN CYRIB CYTH1 CYTH2 CYTH3 CYTL1 CZIB D2HGDH DAAM1 DAB1 DAB2
DAB2IP DACH1 DACH2 DACT3 DAG1 DAGLA DAGLB DAO DAP DAPK3 DAXX DAZAP1 DAZAP2 DBF4 DBI DBNL DBP DCAF1 DCAF11 DCAF16 DCAF17 DCAF5 DCAF8 DCAKD DCBLD1
DCBLD2 DCDC2 DCLK1 DCLK2 DCLRE1B DCP1A DCP1B DCPH1 DCTN4 DCTN5 DCTN6 DCTPP1 DCUN1D2 DCUN1D3 DCUN1D5 DCXR DDA1 DDAH1 DDHD1 DDI2 DDIT3 DDIT4 DDN DDX10 DDX18
DDX19A DDX19B DDX20 DDX24 DDX27 DDX31 DDX39A DDX39B DDX3X DDX42 DDX46 DDX47 DDX50 DDX51 DDX54 DDX55 DDX6 DEDD DEDD2 DEF6 DEF8 DEK DELE1 DEMA1 DENND10
DENND1A DENND2A DENND2B DENND4A DENND4B DENND5A DENND5B DENND6A DENR DEPDC1 DEPDC1B DEPDC4 DEPDC5 DEPDC7 DEPP1 DEPTOR DERL1 DERL2 DERPC DESI1 DESI2 DET1 DEXI DFFA DGAT1
DGCR2 DGCR6L DGCR8 DGKD DGKE DGKQ DGLUCY DGUOK DHCR24 DHCR7 DHDDS DHFR DHFR2 DHODH DHRS1 DHRS11 DHRS12 DHRS13 DHRS3 DHTKD1 DHX15 DHX30 DHX33 DHX34 DHX35
DHX36 DHX37 DHX40 DHX57 DHX8 DHX9 DIABLO DIAPH1 DIAPH3 DIDO1 DIMT1 DIO3 DIP2A DIP2B DIP2C DIP2C-AS1 DIPK1A DIPK1B DIPK2A DIRAS1 DIS3 DISC1 DISP3 DIXDC1 DKC1
DKK1 DKKL1 DLC1 DLEU1 DLG4 DLG5 DLGAP1 DLGAP4 DLL1 DLL3 DLL4 DLST DLX1 DLX2 DLX3 DLX4 DLX6 DMAC2L DMAP1 DMC1 DMGDH DMRT3 DMTF1 DMWD DMXL2
DNAAF1 DNAAF10 DNAAF11 DNAAF3 DNAAF5 DNAAF8 DNAAF9 DNAH11 DNAH2 DNAH6 DNAI4 DNAI7 DNAJA1 DNAJA2 DNAJA3 DNAJB11 DNAJB14 DNAJB2 DNAJB6 DNAJB9 DNAJC1 DNAJC10 DNAJC11 DNAJC13 DNAJC16
DNAJC17 DNAJC19 DNAJC2 DNAJC21 DNAJC24 DNAJC25 DNAJC25-GNG10 DNAJC27 DNAJC28 DNAJC3 DNAJC30 DNAJC4 DNAJC5 DNAJC6 DNAL1 DNAL4 DNASE1 DNASE1L1 DNASE2 DNER DNLZ DNM1 DNM1L DNM2 DNM3
DNMBP DNMT1 DNMT3A DNMT3B DNPEP DNPH1 DNTTIP1 DOCK1 DOCK11 DOCK3 DOCK4 DOCK5 DOCK6 DOCK7 DOCK8 DOCK9 DOK1 DOK4 DOLK DONSON DOP1A DOP1B DORIP1 DOT1L DPAGT1
DPCD DPH1 DPH2 DPH3 DPH6 DPH7 DPM1 DPM3 DPP6 DPP8 DPY19L3 DPY19L4 DPY30 DPYSL2 DPYSL3 DR1 DRAM2 DRAP1 DRC10 DRC3 DRC4 DRC9 DRG1 DRG2 DROSHA
DSCC1 DSE DSN1 DST DSTN DSTYK DTD1 DTD2 DTNA DTNB DTNBP1 DTWD1 DTWD2 DTYMK DUS1L DUS3L DUSP1 DUSP10 DUSP11 DUSP12 DUSP14 DUSP16 DUSP18 DUSP2 DUSP23
DUSP3 DUSP4 DUSP5 DUSP6 DUSP7 DUSP8 DUSP9 DUT DVL1 DVL2 DVL3 DXO DYNC1H1 DYNC1I1 DYNC1I2 DYNC1LI1 DYNC1LI2 DYNC2H1 DYNC2I1 DYNC2I2 DYNC2LI1 DYNLL1 DYNLL2 DYNLT1 DYNLT2
DYNLT2B DYNLT4 DYRK1B DYRK2 DYRK3 DZANK1 DZIP1 DZIP3 E2F1 E2F2 E2F3 E2F4 E2F5 E2F6 E2F7 E4F1 EAF2 EAPP EARS2 EBF1 EBF2 EBF3 EBPL ECE1 ECHDC2
ECI2 ECT2 EDC4 EDEM1 EDEM2 EDEM3 EDF1 EDN1 EEA1 EEF1A1 EEF1AKMT1 EEF1AKMT2 EEF1AKMT4-ECE2 EEF1B2 EEF1G EEF2 EEF2K EEFSEC EEIG1 EEIG2 EEPD1 EFCAB11 EFCAB14 EFCAB7 EFEMP2
EFHB EFHC1 EFHD2 EFL1 EFNA1 EFNA3 EFNA4 EFNA5 EFNB1 EFNB2 EFR3A EFR3B EGFR EGLN2 EGLN3 EGR1 EGR2 EGR3 EGR4 EHBP1L1 EHD2 EHD3 EHD4 EHHADH EHMT1
EHMT2 EID2B EIF1 EIF1AD EIF1AX EIF2A EIF2AK1 EIF2AK2 EIF2AK4 EIF2B1 EIF2B3 EIF2B4 EIF2B5 EIF2D EIF2S1 EIF2S2 EIF3A EIF3B EIF3D EIF3G EIF3J EIF3K EIF3M EIF4A1 EIF4A2
EIF4A3 EIF4B EIF4E1B EIF4EBP1 EIF4EBP2 EIF4EBP3 EIF4ENIF1 EIF4G1 EIF4G2 EIF4G3 EIF4H EIF5A2 EIF5B EIPR1 ELAC1 ELANE ELAVL1 ELAVL3 ELF1 ELF2 ELF4 ELFN2 ELK1 ELK3 ELK4
ELL ELL2 ELL3 ELMOD1 ELMOD2 ELOB ELOC ELOVL1 ELOVL2 ELOVL6 ELP1 ELP2 ELP6 EMC1 EMC2 EMC3 EMC6 EMC7 EMC8 EMC9 EMD EME2 EMG1 EMILIN1 EML2
EML3 EML4 EML6 EMP1 EMP3 EMSY EMX1 ENAH ENC1 ENDOD1 ENDOG ENDOV ENG ENGASE ENHO ENKD1 ENKUR ENO1 ENO3 ENOPH1 ENOSF1 ENOX1 ENOX2 ENPP3 ENTPD4
ENTPD5 ENTPD6 ENTPD7 ENTR1 ENTREP3 ENY2 EOGT EOLA1 EOLA2 EP300 EP400 EP400P1 EPB41 EPB41L2 EPB41L3 EPB41L4A EPB41L4B EPB41L5 EPC2 EPCAM EPG5 EPHA2 EPHA3 EPHA5 EPHA6
EPHB2 EPHB3 EPHB4 EPHX1 EPHX2 EPN1 EPOP EPOR EPRS1 EPS15 EPS15L1 EPS8 EPS8L2 ERAP1 ERBB2 ERBB3 ERBIN ERC1 ERCC1 ERCC3 ERCC6L ERCC8 ERF ERFE ERG28
ERGIC1 ERGIC3 ERI2 ERI3 ERLEC1 ERLIN2 ERLN ERMARD ERMP1 ERO1A ERO1B ERP29 ERP44 ERRFI1 ERVK3-1 ESCO1 ESF1 ESPL1 ESR2 ESRRA ESYT1 ETAA1 ETF1 ETFA ETFB
ETFDH ETFRF1 ETHE1 ETNK1 ETV1 ETV2 ETV3 ETV4 ETV5 EVA1A EVA1B EVC EVC2 EVI5L EVL EWSR1 EXD1 EXD2 EXD3 EXO1 EXOC1 EXOC2 EXOC3 EXOC3L1 EXOC3L2
EXOC4 EXOC6B EXOC7 EXOSC1 EXOSC2 EXOSC4 EXOSC5 EXOSC6 EXOSC7 EXT1 EXTL2 EXTL3 EYA1 EYA3 EZH1 EZH2 EZR F10 F2R F2RL1 F2RL2 F3 F8 FAABTP FAAP100
FAAP20 FABP3 FADD FADS1 FADS2 FAF1 FAHD1 FAHD2A FAM107A FAM110A FAM110B FAM114A1 FAM114A2 FAM117A FAM117B FAM120A FAM124A FAM131A FAM131C FAM133B FAM135B FAM13A FAM149B1 FAM156A FAM161A
FAM161B FAM162A FAM163B FAM168A FAM168B FAM171A1 FAM171A2 FAM171B FAM174C FAM177A1 FAM187A FAM193A FAM193B FAM199X FAM20B FAM20C FAM219A FAM220A FAM221B FAM222A FAM227B FAM228B FAM229B FAM241A FAM241B
FAM3A FAM3C FAM43A FAM47E FAM50A FAM50B FAM53A FAM53B FAM53C FAM76A FAM76B FAM78A FAM89A FAM89B FAM8A1 FAM91A1 FANCA FANCB FANCC FANCD2 FANCE FANCG FANCI FANCL FAR1
FAR2 FARP1 FARP2 FARSB FASN FASTK FASTKD1 FASTKD3 FASTKD4 FASTKD5 FAT1 FAT4 FAXC FBF1 FBH1 FBL FBLIM1 FBLN7 FBRS FBXL12 FBXL13 FBXL14 FBXL17 FBXL18 FBXL20
FBXL3 FBXL4 FBXL5 FBXL7 FBXL8 FBXL9P FBXO10 FBXO11 FBXO15 FBXO21 FBXO22 FBXO24 FBXO28 FBXO3 FBXO30 FBXO31 FBXO32 FBXO33 FBXO34 FBXO36 FBXO38 FBXO4 FBXO42 FBXO43 FBXO45
FBXO46 FBXO48 FBXO7 FBXW11 FBXW2 FBXW4 FBXW5 FBXW7 FBXW8 FBXW9 FCGR2A FCHO1 FCHO2 FCHSD1 FCHSD2 FCMR FDFT1 FDPS FDX1 FDX2 FECH FEM1B FEM1C FERMT2 FES
FEZ1 FGD1 FGD6 FGF18 FGF19 FGF22 FGF9 FGFR1 FGFR1OP2 FGFR3 FGFR4 FGFRL1 FGGY FH FHAD1 FHIP1A FHIP1B FHIP2A FHIP2B FHL2 FHL3 FHOD1 FHOD3 FIBCD1 FIBP
FICD FIGN FIGNL1 FIMP1 FIS1 FITM2 FIZ1 FJX1 FKBP10 FKBP15 FKBP1A FKBP1B FKBP2 FKBP4 FKBP7 FKBP9 FLCN FLII FLNB FLNC FLOT1 FLOT2 FLRT2 FLT3LG FLT4
FLVCR1 FLVCR2 FLYWCH1 FLYWCH2 FMC1 FMN1 FMNL2 FMNL3 FMO5 FMR1 FN3K FN3KRP FNBP1 FNBP1L FNBP4 FNDC3A FNDC8 FNIP1 FNIP2 FOLR3 FOS FOSB FOSL1 FOSL2 FOXA3
FOXC1 FOXD1 FOXD3 FOXF1 FOXF2 FOXH1 FOXJ1 FOXJ2 FOXJ3 FOXK1 FOXK2 FOXM1 FOXN2 FOXN3 FOXO1 FOXO3 FOXO4 FOXO6 FOXP1 FOXP2 FOXP4 FOXQ1 FOXRED1 FOXRED2 FOXS1
FPGT FPR1 FRA10AC1 FRAS1 FRAT1 FRAT2 FRG1 FRMD3 FRMD8 FRS2 FRS3 FSAF1 FSCN1 FSD1 FSIP1 FST FSTL5 FTCDNL1 FTH1 FTL FUBP1 FUCA1 FUNDC2 FUS FUZ
FXR2 FXYD1 FXYD5 FYCO1 FYN FYRD1 FYTTD1 FZD1 FZD3 FZD4 FZD5 FZD9 FZR1 G2E3 G3BP1 G3BP2 G6PC3 G6PD GAA GAB1 GAB2 GABARAP GABARAPL1 GABARAPL2 GABBR1
GABPB1 GABPB2 GABRQ GADD45A GADD45B GADD45GIP1 GAK GALE GALK1 GALK2 GALNS GALNT1 GALNT10 GALNT11 GALNT13 GALNT15 GALNT18 GALNT4 GALNT6 GALT GAMT GAN GANAB GAPDH GAPVD1
GAR1 GAREM1 GAREM2 GARNL3 GARRE1 GAS1 GAS2 GAS2L1 GAS2L3 GAS7 GATA2 GATA3 GATA4 GATA5 GATA6 GATAD1 GATAD2A GATAD2B GATC GATD1 GATD3B GATM GBA1 GBA2 GBF1
GBX2 GCAT GCFC2 GCLC GCLM GCN1 GCSH GDE1 GDF1 GDF15 GDF5 GDI1 GDI2 GDPD1 GDPD5 GEM GEMIN5 GEMIN6 GEMIN7 GEMIN8 GEN1 GET1 GET4 GFER GFI1B
GFM1 GFPT1 GFPT2 GFRA1 GFUS GFY GGA1 GGACT GGCT GGCX GGH GGN GGNBP2 GGT7 GHITM GHR GID4 GID8 GIGYF1 GIGYF2 GIN1 GINM1 GINS3 GINS4 GIPC1
GIPC2 GIPC3 GIPR GIT1 GIT2 GJA3 GJC3 GK GK5 GLB1 GLB1L GLCCI1 GLCE GLDC GLE1 GLG1 GLI1 GLI3 GLI4 GLIPR1L2 GLMN GLO1 GLRB GLRX2 GLRX3
GLS GLT8D1 GLT8D2 GLTP GLUD1 GLYATL2 GLYR1 GMCL1 GMDS GMEB1 GMEB2 GMFG GMPPA GMPPB GMPR GNA11 GNA12 GNA13 GNAI1 GNAI2 GNAI3 GNAQ GNAS GNAT2 GNB1
GNB1L GNB2 GNB4 GNE GNG11 GNG2 GNG3 GNG5 GNG7 GNL2 GNL3L GNPAT GNPDA1 GNPDA2 GNPNAT1 GNPTAB GNPTG GNS GOLGA1 GOLGA2 GOLGA3 GOLGA4 GOLGA5 GOLGA7 GOLGA7B
GOLIM4 GOLM2 GOLPH3 GON4L GON7 GOSR1 GOSR2 GOT1 GOT2 GPAA1 GPANK1 GPAT4 GPATCH2L GPATCH8 GPBP1 GPC1 GPC4 GPC5 GPCPD1 GPER1 GPI GPLD1 GPN2 GPN3 GPR108
GPR137 GPR137B GPR137C GPR146 GPR148 GPR153 GPR155 GPR157 GPR160 GPR176 GPR180 GPR19 GPR21 GPR27 GPR3 GPR35 GPR37L1 GPRC5A GPS1 GPSM1 GPSM3 GPT GPT2 GPX1 GPX4
GRAMD4 GRB10 GRB2 GRB7 GREB1L GREP1 GRHL1 GRHPR GRIFIN GRIK1 GRIK4 GRIN2C GRIN2D GRIN3A GRIN3B GRINA GRK2 GRK4 GRK5 GRK6 GRM2 GRM4 GRN GRPEL1 GRPEL2
GRSF1 GRWD1 GSC2 GSDMD GSK3A GSK3B GSKIP GSPT1 GSR GSTCD GSTP1 GSTZ1 GTF2A1 GTF2A2 GTF2B GTF2E2 GTF2H1 GTF2H3 GTF2H4 GTF2H5 GTF2I GTF2IRD1 GTF3A GTF3C1 GTF3C2
GTF3C3 GTF3C4 GTPBP1 GTPBP2 GTPBP3 GTPBP8 GUCA2A GUCD1 GUCY1A2 GUF1 GUK1 GUSB GVQW3 GXYLT1 GXYLT2 GYS1 GZF1 GZMM H1-0 H1-10 H1-2 H1-4 H2AC20 H2AC21 H2AC25
H2AX H2AZ1 H2AZ2 H2BC21 H2BC26 H2BC4 H2BC5 H3-3A H3C1 H6PD HABP4 HACD1 HACD2 HACD3 HACE1 HACL1 HACL2 HADH HADHA HAGH HAGHL HAL HAPSTR1 HARBI1 HARS2
HASPIN HAT1 HAUS2 HAUS3 HAUS4 HAUS5 HAUS8 HBEGF HBP1 HBQ1 HCCS HCFC1 HCFC1R1 HCFC2 HCN2 HCN3 HCST HDAC1 HDAC10 HDAC3 HDAC4 HDAC5 HDAC7 HDAC9 HDDC3
HDGF HDHD2 HDIP1 HDLBP HEATR1 HEATR5A HEBP1 HECA HECTD1 HECTD3 HECTD4 HECW2 HEG1 HELZ2 HEMK2 HERC1 HERC3 HERC4 HERC5 HERPUD1 HES1 HES4 HES6 HES7 HESX1
HEXIM1 HEY1 HEYL HGF HGSNAT HIBADH HIBCH HIC1 HIF1A HIGD1A HILPDA HINFP HINT3 HIP1 HIPK1 HIPK2 HIRA HIRIP3 HIVEP3 HJURP HJV HLA-DMA HLA-DPA1 HLCS HLF
HLX HM13 HMBOX1 HMBS HMCES HMCN1 HMG20A HMG20B HMGA1 HMGA2 HMGB1 HMGB2 HMGCS1 HMGN2 HMGN3 HMGN4 HMGXB4 HMMR HMOX1 HMOX2 HMX3 HNRNPA0 HNRNPA2B1 HNRNPA3 HNRNPAB
HNRNPD HNRNPDL HNRNPF HNRNPK HNRNPLL HNRNPM HNRNPR HNRNPU HNRNPUL1 HNRNPUL2 HNRNPUL2-BSCL2 HOATZ HOGA1 HOMER1 HOMER3 HOMEZ HOOK3 HOXA6 HOXC10 HOXD10 HOXD12 HOXD8 HOXD9 HP1BP3 HPCAL1
HPF1 HPN HPRT1 HPS1 HPS3 HPS4 HPS5 HPS6 HRCT1 HRH3 HS1BP3 HS3ST2 HS3ST3A1 HS3ST3B1 HS6ST1 HSCB HSD11B1 HSD11B1L HSD11B2 HSD17B10 HSD17B11 HSD17B12 HSD17B4 HSD3B7 HSDL1
HSDL2 HSF1 HSF2 HSF2BP HSP90AA1 HSP90AB1 HSPA14 HSPA1A HSPA1B HSPA4 HSPA5 HSPA8 HSPA9 HSPB1 HSPB6 HSPB9 HSPBAP1 HSPBP1 HSPD1 HSPE1 HSPE1-MOB4 HSPG2 HSPH1 HTATSF1 HTD2
HTR5A HTR7 HTT HUS1 HUWE1 HYAL2 HYAL3 HYCC1 HYCC2 HYKK HYOU1 IARS1 IARS2 IBA57 ICAM1 ICE2 ICMT ID1 ID2 ID3 IDE IDH1 IDH2 IDH3A IDH3B
IDH3G IDI1 IDNK IER2 IER3IP1 IER5 IER5L IFFO1 IFFO2 IFI16 IFI27L1 IFIT5 IFITM5 IFNAR1 IFNGR1 IFNGR2 IFRD1 IFT122 IFT140 IFT172 IFT20 IFT22 IFT25 IFT38 IFT52
IFT54 IFT56 IFT57 IFT70A IFT70B IFT74 IFT81 IFT88 IGBP1 IGF1R IGF2 IGF2BP1 IGF2BP2 IGF2BP3 IGF2R IGFBP3 IGFBP4 IGHMBP2 IGSF3 IGSF8 IGSF9B IKBIP IKBKB IKZF5 IL10RB
IL12A IL12RB1 IL13RA1 IL16 IL17RA IL17RC IL18R1 IL19 IL1R1 IL1R2 IL1RAP IL27RA IL4I1 IL4R IL5 IL5RA IL6R IL6ST ILF3 ILK ILKAP ILRUN IMMP1L IMMP2L IMP4
IMPA2 IMPACT IMPDH1 IMPDH2 INAFM1 INAFM2 INCA1 INF2 ING1 ING2 ING3 ING4 ING5 INKA1 INKA2 INMT-MINDY4 INO80 INO80B INO80B-WBP1 INO80C INO80E INPP4A INPP5A INPP5B INPP5E
INPP5F INPP5K INPPL1 INSIG1 INSIG2 INSR INSRR INSYN1 INTS1 INTS11 INTS13 INTS14 INTS15 INTS2 INTS4 INTS5 INTS6 INTS9 INVS IP6K1 IP6K2 IPMK IPO11 IPO13 IPO4
IPO7 IPO8 IPO9 IPPK IQANK1 IQCB1 IQCC IQCE IQCH IQCN IQGAP1 IQGAP2 IQSEC1 IQSEC2 IQUB IRAK1 IRAK1BP1 IRAK2 IRF1 IRF2 IRF2BP1 IRF2BP2 IRF2BPL IRF3 IRF6
IRGQ IRS1 IRS2 IRX1 IRX2 IRX2-DT IRX3 IRX5 ISCA1 ISCA2 ISCU ISG15 ISG20 ISG20L2 ISL2 ISLR ISM1 ISM2 ISOC1 IST1 ISY1 ISYNA1 ITGA11 ITGA2 ITGA4
ITGA5 ITGA7 ITGA9 ITGAE ITGAV ITGAX ITGB1 ITGB1BP1 ITGB3 ITGB3BP ITGB5 ITPKC ITPR1 ITPR2 ITPRID2 ITPRIP ITPRIPL2 ITSN1 ITSN2 IVD IVNS1ABP IWS1 IZUMO4 JADE1 JADE3
JAG1 JAG2 JAGN1 JAK1 JAK3 JAKMIP1 JAM3 JARID2 JKAMP JMJD1C JMJD4 JMJD6 JMJD7 JMY JOSD2 JPT2 JRK JRKL JSRP1 JTB JUN JUNB JUND KANK2 KANSL1L
KANSL3 KANTR KARS1 KAT14 KAT2A KAT2B KAT5 KAT6A KAT6B KATNA1 KATNAL1 KATNAL2 KATNB1 KATNBL1 KATNIP KAZALD1 KBTBD11 KBTBD3 KBTBD4 KBTBD6 KBTBD7 KCMF1 KCNB1 KCNB2 KCNC1
KCNC3 KCNC4 KCND1 KCNE3 KCNF1 KCNG1 KCNG3 KCNH1 KCNH2 KCNH3 KCNH4 KCNH6 KCNH8 KCNIP2 KCNJ11 KCNJ4 KCNK12 KCNK9 KCNMA1 KCNMB4 KCNQ4 KCNQ5 KCNS2 KCNT1 KCTD10
KCTD11 KCTD12 KCTD14 KCTD15 KCTD16 KCTD17 KCTD19 KCTD2 KCTD20 KCTD21 KCTD3 KCTD5 KCTD6 KCTD7 KCTD9 KDELR2 KDELR3 KDM1A KDM1B KDM2A KDM2B KDM3A KDM3B KDM4B KDM4D
KDM5A KDM5B KDM5C KDM6A KDM6B KDM7A KDM8 KDSR KEAP1 KGD4 KHDC4 KHDRBS1 KHDRBS3 KHK KHNYN KHSRP KIAA0232 KIAA0319 KIAA0319L KIAA0513 KIAA0586 KIAA0753 KIAA0825 KIAA1143 KIAA1328
KIAA1549 KIAA1614 KIAA1671 KIAA1958 KICS2 KIDINS220 KIF11 KIF13A KIF13B KIF14 KIF15 KIF16B KIF18A KIF18B KIF1B KIF1C KIF20B KIF21A KIF21B KIF22 KIF23 KIF26A KIF26B KIF27 KIF2A
KIF2C KIF3A KIF3B KIF3C KIF4A KIF5B KIF5C KIF7 KIFC1 KIFC2 KIN KIZ KLC4 KLF10 KLF13 KLF15 KLF16 KLF2 KLF3 KLF4 KLF6 KLF7 KLHDC1 KLHDC10 KLHDC2
KLHDC3 KLHDC4 KLHDC8B KLHL11 KLHL17 KLHL18 KLHL2 KLHL20 KLHL22 KLHL23 KLHL24 KLHL26 KLHL27 KLHL28 KLHL29 KLHL32 KLHL35 KLHL38 KLHL42 KLHL5 KLHL7 KLK1 KLK8 KLLN KLRK1
KMT2A KMT2B KMT2C KMT2D KMT2E KMT5B KMT5C KNOP1 KPNA1 KPNA2 KPNA3 KPNA4 KPNA5 KPNB1 KPTN KRABD2 KRABD3 KRAS KRCC1 KREMEN1 KREMEN2 KRI1 KRIT1 KRT10-AS1 KRT16
KRT18 KRT79 KRT8 KRTAP5-5 KSR1 KTI12 KXD1 KYAT1 KYAT3 L1CAM L3HYPDH LACTB LACTB2 LAMA2 LAMA5 LAMB2 LAMC1 LAMP1 LAMTOR1 LAMTOR2 LAMTOR4 LAP3 LAPTM4A LARP1 LARP1B
LARP4 LARP4B LARP7 LARS2 LASP1 LAT LATS1 LATS2 LAX1 LBH LBX1 LBX2 LCA5L LCLAT1 LCMT1 LCN12 LCN8 LCNL1 LCOR LCORL LCTL LDAH LDB1 LDHA LDHC
LDHD LDLRAD3 LDLRAD4 LDLRAP1 LEMD2 LEMD3 LENG1 LEPROTL1 LETM1 LETMD1 LFNG LGALS1 LHB LHFPL5 LHPP LHX1 LHX3 LHX4 LIAT1 LIG1 LIG3 LIG4 LIMA1 LIMD1 LIMD2
LIMK2 LIMS1 LIN28A LIN52 LIN54 LIN7B LIN7C LINC02898 LINC02961 LINGO1 LIPA LIPT1 LIPT2 LIX1L LLGL1 LLGL2 LLPH LMBR1 LMBR1L LMBRD1 LMBRD2 LMF2 LMLN LMNB2 LMNTD2
LMO2 LMO3 LMTK2 LMTK3 LMX1B LNPEP LNX1 LNX2 LOC102723971 LOC102724594 LOC112694756 LONP1 LONP2 LOX LPCAT1 LPCAT3 LPCAT4 LPGAT1 LPIN2 LPIN3 LPXN LRATD2 LRBA LRCH1 LRCH3
LRCH4 LRFN2 LRFN3 LRFN4 LRFN5 LRIF1 LRIG1 LRIG2 LRIG3 LRP1 LRP10 LRP11 LRP12 LRP2BP LRP3 LRP5L LRP6 LRPAP1 LRPPRC LRR1 LRRC1 LRRC14 LRRC2 LRRC23 LRRC24
LRRC27 LRRC28 LRRC37A3 LRRC37B LRRC4 LRRC40 LRRC42 LRRC45 LRRC46 LRRC47 LRRC56 LRRC57 LRRC58 LRRC59 LRRC71 LRRC74B LRRC75A LRRC75B LRRC8A LRRC8B LRRC8D LRRC8E LRRFIP1 LRRFIP2 LRRIQ3
LRRK1 LRRK2 LRRN4 LRRN4CL LRSAM1 LRTOMT LRWD1 LSG1 LSM1 LSM10 LSM11 LSM14A LSM14B LSM4 LSM5 LSM7 LSS LTAP1 LTBP1 LTBP2 LTBP3 LTBP4 LTC4S LTN1 LTO1
LTV1 LUC7L LUC7L3 LURAP1 LUZP1 LUZP2 LXN LY6E LY6K LYAR LYL1 LYN LYPD5 LYPLA1 LYPLAL1 LYRM2 LYRM4 LYSET LYSMD1 LYSMD2 LYSMD3 LZIC LZTR1 LZTS2 LZTS3
M6PR MACF1 MACIR MACO1 MACROD1 MACROD2 MAD2L1BP MADCAM1 MAEA MAF MAF1 MAFA MAFB MAFF MAFG MAFK MAGED1 MAGEF1 MAGI1 MAGI2 MAGI3 MAGIX MAGOH MAGOHB MALL
MALT1 MAMDC4 MAML1 MAML2 MAML3 MAMSTR MAN1A1 MAN1A2 MAN1B1 MAN1C1 MAN2A1 MAN2B2 MAN2C1 MANBAL MANEA MANF MAOA MAP1A MAP1B MAP1LC3A MAP1LC3B MAP1S MAP2 MAP2K1 MAP2K2
MAP2K3 MAP2K4 MAP2K5 MAP2K7 MAP3K1 MAP3K10 MAP3K12 MAP3K13 MAP3K14 MAP3K3 MAP3K4 MAP3K5 MAP3K7 MAP3K7CL MAP3K8 MAP3K9 MAP4 MAP4K1 MAP4K2 MAP4K3 MAP4K4 MAP4K5 MAP6D1 MAP7D1 MAPDA
MAPK1 MAPK11 MAPK13 MAPK14 MAPK1IP1L MAPK8 MAPK8IP1 MAPK8IP2 MAPK8IP3 MAPK9 MAPKAP1 MAPKAPK2 MAPKAPK3 MAPKAPK5 MAPKBP1 MAPRE2 MAPRE3 MAPT MARCHF2 MARCHF3 MARCHF4 MARCHF5 MARCHF6 MARCHF7 MARCHF8
MARCHF9 MARCKS MARF1 MARK1 MARK2 MARK3 MARK4 MARS2 MAST1 MAST4 MASTL MAT2A MAT2B MATCAP1 MATCAP2 MATN2 MATN3 MATR3 MAVS MAZ MB MBD2 MBD3 MBD3L1 MBD4
MBD5 MBD6 MBLAC2 MBOAT1 MBOAT7 MBTD1 MBTPS1 MBTPS2 MC1R MC5R MCAT MCCC2 MCEE MCF2L MCIDAS MCM2 MCM3AP MCM4 MCM6 MCM7 MCM8 MCM9 MCMBP MCMDC2 MCOLN1
MCPH1 MCRIP1 MCRIP2 MCRS1 MCU MCUB MCUR1 MDFI MDH1 MDH2 MDK MDM2 MDN1 MDP1 MDS2 MEAF6 MECP2 MECR MED10 MED11 MED13 MED13L MED14 MED15 MED16
MED17 MED20 MED21 MED22 MED23 MED24 MED25 MED26 MED29 MED30 MED4 MED6 MED8 MED9 MEF2A MEF2B MEF2C MEF2D MEFV MEGF8 MEGF9 MEIG1 MEIS1 MEIS2 MELK
MELTF MEPCE MERTK MESD MET METAP1 METRN METRNL METTL13 METTL15 METTL21A METTL23 METTL25 METTL25B METTL26 METTL27 METTL2B METTL4 METTL5 METTL9 MEX3B MEX3D MFAP3 MFAP3L MFAP4
MFF MFGE8 MFHAS1 MFN2 MFNG MFSD2A MGAT1 MGAT2 MGAT3 MGAT4B MGAT5B MGME1 MGRN1 MGST3 MIA3 MIB1 MIB2 MICAL3 MICALL1 MICALL2 MICB MICOS13 MICU1 MICU2 MICU3
MID1 MID1IP1 MIDEAS MIDN MIEF2 MIEN1 MIER1 MIER2 MIF4GD MIGA2 MIMS1 MIMS2 MINDY1 MINDY2 MINDY4 MINK1 MINPP1 MIOS MIOX MIPEP MIR1915HG MIS18BP1 MISFA MISO1 MISP3
MITF MIX23 MKKS MKLN1 MKNK1 MKNK2 MKRN1 MKRN2 MLEC MLF1 MLF2 MLH1 MLLT1 MLLT10 MLLT3 MLLT6 MLPH MLX MLXIP MLYCD MMADHC MMGT1 MMP11 MMP16 MMP17
MMP2 MMP24OS MMP25 MMP28 MMS19 MMUT MN1 MNAT1 MND1 MNS1 MNT MNX1 MOAP1 MOB1A MOB1B MOB3A MOB3C MOCOS MOCS3 MOGS MOK MON2 MORC2 MORC3 MORF4L1
MORN1 MORN2 MORN4 MORN5 MOSPD1 MOSPD2 MOXD1 MPC1 MPDZ MPG MPHOSPH10 MPHOSPH6 MPHOSPH8 MPI MPLKIP MPND MPP1 MPP3 MPRIP MPST MPV17L2 MPZL3 MRAS MRC2 MRFAP1L1
MRGBP MRI1 MRM1 MRM2 MRM3 MRNIP MROH5 MROH6 MROH8 MRPL10 MRPL11 MRPL12 MRPL14 MRPL15 MRPL16 MRPL17 MRPL18 MRPL19 MRPL2 MRPL20 MRPL21 MRPL22 MRPL28 MRPL3 MRPL33
MRPL34 MRPL36 MRPL39 MRPL4 MRPL40 MRPL41 MRPL43 MRPL44 MRPL46 MRPL49 MRPL51 MRPL54 MRPL55 MRPL57 MRPL58 MRPL9 MRPS10 MRPS11 MRPS12 MRPS14 MRPS15 MRPS16 MRPS17 MRPS18A MRPS2
